Organism: Canis lupus familiaris
Source: Gene Ontology annotations
Aspect: cellular component
Further genes annotated only to more specific terms: 355
Evidence codes: IBA biological aspect of ancestor; IEA electronic annotation; ISS sequence or structural similarity

Genes annotated directly (10):
- NUP98 (nucleoporin 98 and 96 precursor): located in, IEA | part of, IEA
- MYC (MYC proto-oncogene, bHLH transcription factor): located in, ISS; IEA
- MDM4 (MDM4 regulator of p53): is active in, IBA; IEA
- DHX9 (DExH-box helicase 9): located in, IEA | part of, IEA
- SMN (survival motor neuron): located in, ISS
- NKX2-1 (NK2 homeobox 1): located in, ISS
- CASC3 (CASC3 exon junction complex subunit): is active in, IEA
- NUCLEOLIN (nucleolin multifunctional protein): located in, IEA | part of, IEA
- CDK5RAP1 (CDK5 regulatory subunit associated protein 1): is active in, IEA
- PAX8 (paired box 8): located in, ISS

Genes annotated directly: located in, IEA (1769):
ANKRD1, ASPSCR1, RAD17, CDKN2AIP, MAPKAPK5, TEN1, MYCBP2, XAB2, LOC488951, GATA3, ZNF239, SCRN2, NME7, MYCN, ATF5, PIK3CB, DAP3, LEF1, PPP2R5C, RBBP5, TEX10, SNRPC, CRTC3, PHB1, SLBP,
EEF1E1, PRKAA2, C17orf50, VPS37A, CHMP7, DCUN1D3, GTF3C5, ATF4, LMNB1, DDX59, A0A8I3PEZ2, CBX8, BRD8, HDAC3, XRCC3, HIPK1, LIMD2, PRMT6, NRL, SMAD6, AKIRIN2, PBX2, ALKBH3, MAP1S, MYO18B,
SLTM, FNBP4, GABPA, GATAD2A, ABCA6, POU2F2, EP300, CDC5L, HLTF, TRA2A, ILF2, HIPK2, ERGIC1, CIAO2B, NAP1L4, LYST, CLP1, CGAS, PES1, KAT7, MED1, AXIN1, RLIM, TCF12, DCAF7,
TAF10, VWCE, ISX, GPER1, BRD9, ZNF16, JUNB, RUNX1, RNASEH2B, TCF7L2, NR1D2, APOLD1, DSN1, CCNA2, SSBP2, PPP2CB, GATA1, POLR1H, GEMIN6, PDIK1L, SPEN, NUPR1, CHP2, HINFP, GIT2,
LYRM1, KMT2A, TAF6L, EZH2, BRSK1, SMARCAD1, PPP1R8, FANCE, DUSP26, USP1, CUX1, USP21, CHAF1B, A0A8I3MJY7, ZBED1, RDH14, RFX5, LOC100684878, PAK6, SPAG7, HMGB1, PAXX, NFKB2, MIER2, RNF20,
DIMT1, INCENP, PAK5, ATN1, E2F4, MCM2, CIZ1, PIF1, CEP350, STRADB, RBM15B, PUS1, USP4, ZRANB2, FBXO28, POLL, BCORL1, TERF2IP, RNF4, SOX10, ZUP1, METTL16, L3MBTL1, RAD54L, PCNP,
CACTIN, AK6, SNAI1, SPMIP6, LEO1, EXOSC9, DACT1, FBXO32, GTF2F1, HCFC1, CDK5, SRSF7, XRRA1, LRIF1, CIRBP, SOX30, MACROH2A2, ZC3HC1, SAPCD2, MIOS, TRMT10A, UHRF1, SALL1, JADE2, NFATC2,
CDKN2D, SOX4, GABPB1, ANLN, OAZ3, PER1, TADA1, WDR12, NAA11, E2F6, CHD5, STK39, NEK2, TCF4, MSC, SMOX, SUV39H1, PLRG1, SIRT6, BTAF1, CENPQ, NEDD9, DDX21, PRDM16, RFC4,
POLR2H, KDM1A, DEF6, KEAP1, SPATA4, NXF1, EIF1AD, PRDM1, CRTC1, PLEKHG1, WWTR1, TRIM28, ADARB2, MED28, SART1, PSMB2, CCDC97, THAP4, BMAL1, RBM19, TFDP2, ESCO2, MED10, TDP2, COMMD8,
OLFM4, ZNF566, IKZF3, PML, GMEB1, CCNK, DND1, PRRC2A, RCOR1, MAP3K2, MAU2, RAD18, ZNF112, MXI1, BATF, CBX1, CETN1, OGG1, HLF, ALDH1A3, NOTCH3, FSTL3, POLD3, DDIT3, HIPK3,
INO80, DUSP3, UHMK1, ZCCHC8, PGLS, SERGEF, MIER3, PWWP2A, DNTT, POGZ, COPS6, INO80B, UHRF2, AKT3, NPAT, QSOX2, ARIH2, TXK, TLE4, HNRNPUL2, APEX2, THAP8, ADAT1, TRMT112, DNMT3A,
NOC3L, CHTF18, BCL7C, ALKBH1, TNPO3, ABTB3, HASPIN, DR1, UIMC1, CALML6, PPM1D, ONECUT2, NR1H2, GMIP, NFS1, RPAIN, RBM14, NSD2, MDM2, ZNF184, FANCD2, SHOX, FOXA1, RFXANK, SNRPB,
SPAST, ZMYM6, PAX5, ZNF500, FADD, HMGA1, MIDEAS, CREM, UPRT, USP15, CITED2, RIT2, RBM26, COPS7A, EGLN2, POLR1C, H2AX, DDB1, HNRNPUL1, ZBED4, ZRANB3, PUM3, ZBTB4, ZNF219, EYA3,
TNRC6C, RRP1B, SRSF5, PRDM10, CXXC5, SUPT16H, ZNF394, CITED1, DCAF8, TAF6, MBNL3, ZHX3, SOX12, FAM50A, PSMB5, SMAD5, LYSMD1, INTS3, KLHL7, CPSF1, FOXP4, FRK, POLR2L, PWWP2B, ASF1A,
TRIM24, CBX4, H2AC25, RING1, TMEM98, PPP2R5D, SMAD7, ANKRD61, FOXJ2, GPATCH3, TJP3, MEN1, NPM1, IKZF4, NR1I3, RPRD1B, MYBL1, DAZAP1, HOXB8, ZNF367, POLR3F, IMP4, GTF3C4, HECTD1, MACROH2A1,
HOXB5, STYX, MBD1, CDK2, CCNE1, NOP58, ITCH, CHD1L, PRDM14, PHC2, BUD13, FBXO7, GSDMA, DIS3, NPAS4, NPLOC4, XPC, MBIP, CHD8, TDG, SCEL, ZFPM2, XPA, MICAL3, IL15,
INTS13, WDR33, A0A8I3PQH9, SAP30L, MACROD1, A0A8I3NY26, PRPF3, SRSF3, PARP2, MYOD1, CIAPIN1, PLAGL2, NKTR, PTEN, GSTCD, WBP2, ING5, MYOG, SMARCE1, PLEKHA8, CSTF3, NUDT22, ATF3, DYNLL1, NSMCE4A,
BATF3, BCL7A, FAM114A1, RECQL5, DDX5, POP5, ZMYM2, LSG1, EN1, SV2C, WDR18, RIMOC1, ETS2, PPID, MED7, A0A8I3Q8C5, DCK, SWI5, RNF111, CENPT, UBN2, SLX4, SNRPA, ATXN1L, NOSIP,
ZNF346, SMARCC2, SMTN, DMTF1, FOXN2, TFCP2, FOXA2, PRPF19, L3MBTL3, CRY1, SLC34A2, DCAF17, TNRC18, ESR2, RNPC3, BAIAP2L1, DHX16, DHX33, U2SURP, SCAF11, ZNF772, UBL4A, CAND1, RELB, NR3C1,
POU3F1, GLI2, MYF6, ZCCHC9, WDR55, SF3B5, PSMB8, NFKBIL1, SFR1, NVL, TWIST2, SMCHD1, CDK2AP1, GSDMD, DHX8, WBP4, ERG, PRMT5, TOP2B, BARX2, PRMT1, A0A8I3SCL8, MTF1, TET1, TRIM27,
HOXB7, STAT4, ACIN1, HAND1, LOC102156679, DCLRE1B, TSEN34, BANP, CHML, FANCA, SYCE2, EEF1AKMT2, NEK11, NRCAM, SMAD4, LSM10, SNRNP70, SBDS, NEDD4, NUMA1, TERF1, IFI35, CBFA2T3, HDGFL2, ZPR1,
PRPF6, MYPN, CPNE3, LOC119874741, TSLIG3B, YEATS4, PRDM4, ABI2, ZNF383, KLHDC2, FAM107B, DERPC, FERMT2, NFRKB, MBNL2, ECT2, PSMB6, PALB2, RASSF2, THOC3, TAF8, KPNA3, POLR1G, TXNL4A, CDK19,
SKIL, PPRC1, SPATA24, TFPT, HOXA6, CDCA2, FOXR2, ELK1, PPIL4, PIWIL4, NOP53, BABAM1, NABP1, SMU1, CCNF, SP1, USP28, ORC3, CDK6, SIX2, CUEDC2, MAFF, MYCL, NRDE2, LOC119874747,
THRAP3, NFX1, MYO5C, ODAM, CCDC106, MAZ, IWS1, ZNF473, IPO7, QKI, ID3, HIRIP3, MESP1, AMMECR1, GTF2A1L, ANP32B, TESK2, NAF1, RNF168, POLR3C, ALKBH8, MORC3, MAD1L1, SMARCA1, GET3,
DEPDC1, TMA16, RPL23, RNF14, AIRIM, UVSSA, ETAA1, S100P, CDK5R1, BMS1, SMNDC1, ZBED6, CABIN1, PGBD5, GCAT, STAT5A, BCL11B, POLR3E, CDC14A, WT1, DUSP11, PWWP3A, INAVA, SUDS3, LOC492024,
RBBP8, TARBP2, ZNF653, GTF3C3, CBX2, C9H9orf78, RAD50, ZSCAN26, CDC45, QRICH1, ZNF24, MDC1, XPO6, IRF2BP2, C2orf42, NUDT16, DUSP16, RGCC, HNRNPR, NSMCE1, MED29, SGPP1, BCLAF1, A0A8I3NHH2, ZNF214,
UBASH3A, DHX38, NFAT5, CCAR1, EPAS1, DNMT1, SENP3, SLF2, A0A8I3MSU0, TLX3, RNPS1, ALOX5, HIF1AN, PELP1, NKX3-1, POLR2E, TNPO1, PPME1, SRSF10, ZC3H12D, CASK, ADARB1, TNRC6B, CAMKK2, RBM7,
ZBED8, DUSP2, MTF2, SMARCC1, NUP42, CCDC12, LOC119868036, BAG1, HEMGN, KDM2A, CBLL1, GTF2E1, TP53BP2, PSPC1, NF2, POLQ, DUSP23, GSS, NKRF, BLM, SMARCD1, DOCK10, GPS2, NIBAN2, BUD23,
DDN, HPSE, RALYL, SAMHD1, SGK2, RNF40, ZNF692, RRM2B, HAT1, POU4F3, NUAK1, CENPC, COIL, RBM22, HIVEP1, LDB2, KLF11, CTR9, KNL1, NIFK, AHR, PCF11, SRP19, LSM11, BANF1,
TAOK2, RAD1, PM20D2, TCF20, ADAR, MAPK1, PAPOLA, FAF1, TERT, HOXD1, ITFG2, ZNF444, H2AC21, DNTTIP1, ARNT, CPSF7, RMND5A, DENND2C, LIN37, PHYHIP, DUSP10, HNRNPL, RALBP1, SGO2, MAF1,
GINS3, PPIL2, POLR3D, INO80C, ZNF143, KMT2D, BAG3, RNF112, NUDT15, EP400, MBD5, GNL3, EFTUD2, HRAS, MYT1, DXO, A0A8I3P4A2, SETD5, CTNNBL1, NSD3, TAF15, SHC3, DNAJB1, CEBPG, A0A8I3NBB6,
PNKP, HMGB2, SATB2, KHDRBS1, CHAF1A, WIZ, ATAD2B, TERF2, PLAG1, INO80E, CLK3, MEF2A, HTATSF1, ZSCAN30, RBM5, RFC1, PPP1CA, LIG3, CDK11, UBE2Z, DACH1, GSC, RBMX2, PTBP1, ZNF227,
NCBP1, DBF4, AQR, ZNF655, RECQL4, ARL3, DPH3, ATF6, SNIP1, NR0B2, JMJD6, POR, TRMT6, SNAI2, BAIAP2L2, BIRC3, HMGB3, ALX4, RFWD3, PIN4, AGTPBP1, NCAPD2, ZNF12, STRADA, ICE1,
NFYA, STK40, CUTC, RPA3, HIVEP2, BYSL, ZNF451, RARA, STAMBP, CAMTA2, TCEAL1, KDM4A, NELFCD, NUP62, LARP7, USF1, CHD9, MLH1, IPO5, XRCC4, SRRT, ERCC4, RRM2, CENPH, NCKIPSD,
REXO4, NSUN5, XRCC6, EZH1, ZNF260, ATXN1, GTF3C2, CCDC62, ZNF892, TIA1, VGLL1, CEBPE, TAF3, PTTG1IP, AFF4, NELFA, STAT6, RBM15, FOXO1, SNAPC5, LOC100686099, PHF1, HTR2B, SSRP1, PPP1R14A,
CDK12, GTF2IRD1, FEM1B, DHX36, CCDC174, CCNH, DAG1, PAX9, SALL4, TATDN1, TENT5C, ZNF830, SPTY2D1, CLK1, STEEP1, KDM6B, DZIP1, MCIDAS, RAG1, XIRP1, DCAF11, UBQLN4, EIF4EBP1, RCOR3, ZFP28,
PYM1, EAF1, STAT3, THAP10, RANBP9, DKC1, NOTCH2, GFI1B, RBL2, PKNOX2, ANXA1, NAPEPLD, ANKRD11, BCL3, GID8, LTV1, COMMD9, RBM11, VRK3, ARHGAP33, EAF2, A0A8I3MMV0, GTF3C1, SUPT3H, CRKL,
HELB, A0A8I3MSZ9, TLE1, XRN2, PIN1, UBN1, E2F7, KLF9, MAD2L1BP, IRAK1, FEN1, CCNT1, NR2C1, NEDD8, ZNF317, HSPB2, SP3, PSMD14, GPS1, ARHGAP32, LOC119864225, PSME3, TXNRD3, SNAPC2, MAD2L2,
ONECUT3, HOXB1, DYRK2, DLD, PELI1, CCNL1, ZBTB18, TIAM2, DAXX, OASL, SOX8, LGALS3, GTF2F2, DDX23, XRCC5, UBP1, ZNF157, RBM17, POLR2G, EGR3, MFAP3L, TSNAX, BNC1, TOPORS, MCTP2,
ZNF436, NABP2, EIPR1, BRMS1L, HNF4G, ATG16L2, FMN1, ZNF687, PKP2, KAZN, REXO1, SFMBT2, WDHD1, SGO1, GLIS1, CRYAA, INPP4A, ZNF366, PSMB4, SKI, DLX1, WTAP, DOT1L, THAP7, RRAGD,
DDB2, KMT5C, ATRIP, BAG6, GSK3B, BRD2, GTF3C6, THOC1, TOP2A, TOX3, POLA1, SUPT7L, BIRC2, NFATC1, ZBTB7B, CHD4, HOXA7, PSMB7, HSF4, GATA6, SMC2, SIVA1, VPS37C, RPRD1A, LOC111089966,
MED9, CREBRF, DCAF6, PHC3, TFAP4, MBNL1, ABL1, SNRNP25, LOC119875988, PLSCR1, PCBD1, ACTR8, NR3C2, MMS19, LOC100686569, HIF1A, PSMC4, TAF5, WEE2, TRAIP, FBXL17, INTS12, RNF7, PRMT7, HOXA9,
PGAM2, SYAP1, SAFB, DLST, KIF23, XPO1, DNAJC8, BAIAP2, RIF1, MCM6, WASHC4, CIC, USF2, DLX4, ZNF217, PHACTR3, RNF169, LOC100688271, THAP1, KIAA1143, MNT, DNTTIP2, SETDB1, HOXA10, MAB21L2,
NSMF, HOXB9, UBE2M, PRPF38A, RBL1, MCM5, MPLKIP, PHF20, HTT, TAF4, TM7SF3, VEZT, IP6K2, ABTB2, XPO4, PHF23, SP4, ZNF395, SETD6, CAMKMT, ZNF639, PRDM2, TLE3, GATAD1, TP53BP1,
TNIP2, UPF1, CBX7, KIF20B, POLM, RBM45, TFE3, FOXA3, RPL11, NUP37, NUDCD1, POLE, MED19, GTF3A, MAP2K6, HMGCS1, DCPS, GATA2, TGIF2, ASXL2, PRPF31, RRAGA, EAPP, ZNF789, BCOR,
GTF2H1, ANKRD17, NEIL3, CENPA, NFATC3, NAIF1, HSF2, CCDC51, ZFHX3, SMC1A, FYTTD1, TMEM92, MAPK7, SGTA, TCERG1, DYRK1A, PHF13, OSGEP, ZFP90, HDAC2, A0A8I3PDI6, IER2, ZFP91, A0A8I3Q5X1, FOS,
CDKL2, PHOX2A, SUFU, SYMPK, TRAF4, GRHL3, TRERF1, INTS11, RAD21, NKAP, PIK3C2A, E2F8, MED21, FBXW7, SNUPN, ITGB1BP1, METTL3, CAMKK1, DDX1, CGGBP1, TONSL, KLF7, TMEM201, SPHK2, LOC119872826,
WDR3, EXO1, FYRD1, AGL, CNDP2, CHMP1A, TIMMDC1, A0A8I3P325, DGCR8, MSX1, WDR4, ARID4A, POU3F2, PGAP6, DUSP18, FANCM, COPS3, RECQL, EHMT2, CCNDBP1, NECAB1, JPH1, TRIM11, PPP2R3C, HOXC8,
MSH2, SYNE2, NUP50, IK, CCDC137, INKA2, TAF11, C7orf25, BUB1, RBBP4, SF3A1, RERE, COPRS, PSME3IP1, RNF2, ZGPAT, DDX49, A0A8I3Q2M8, JARID2, NFKBIE, ZIC1, PBX1, SIM2, CFAP20, MRI1,
KLF3, SPI1, TRIB3, ZBTB11, LIMD1, CEBPZ, SYNCRIP, MEF2D, POT1, ZNF148, TTLL12, PARP1, TBP, DNAJC9, MAPK10, HDAC10, HR, PARP3, NRG2, ZNF354A, ATXN7, SLU7, FIP1L1, USP10, KCTD10,
HOXA13, PLAA, TRAPPC12, DDX20, SCAPER, SOX3, BRIP1, FAHD1, NR1H4, ZNF391, MSL1, MAFK, CSTF1, CENPU, SOX11, JAK2, MBTD1, TBL1XR1, HOXD3, RPP25, CHEK2, STUB1, ENTREP3, HORMAD2, CIPC,
APPBP2, HOXB2, MAPKAPK3, HNRNPK, CLK2, TRIM33, TKT, GZF1, NR2C2AP, KCTD13, KANSL2, TGIF1, CDIP1, PBXIP1, NEK7, EXOSC10, SP6, PRC1, ING3, LIG4, FOXP3, PPP4C, HNRNPA2B1, ELP5, SKIC3,
E2F5, ATR, LANCL2, POLK, CHD6, MORF4L2, SMCR8, HNF4A, BIRC7, ANKRD10, CNOT7, TIAL1, APOBEC2, SECISBP2, ARID3A, TSEN2, HOXB13, AP5Z1, STK17B, RXRB, PPP1R9B, SIN3A, HSPB8, RAD51C, CCNY,
PHF7, KATNBL1, ZNF623, KLHL8, NOL4, NANOS3, NR2C2, STN1, ZNF619, ANAPC11, NUFIP2, TP63, IP6K1, ZNF771, BACH2, CDC7, SMARCB1, SCAF4, PPARG, RNF208, RACGAP1, SRSF2, NPM3, USP39, PHF12,
POU3F3, PFDN2, ADI1, PTPN14, NOL4L, E2F3, NMRAL1, U2AF2, SPRED1, LRRC32, FEM1C, KLF15, SP100, JAZF1, SERPINB10, RUVBL1, CFLAR, PSMD3, PHC1, NFIB, DROSHA, GUCY1A1, SRPK1, SRA1, MED25,
PALM, GRWD1, SMARCAL1, SCNM1, FAAP20, PHF11, ILF3, PER2, MAD2L1, TAF4B, TENT4A, SPIDR, POLE2, PROX1, PHF20L1, CREBBP, NANOG, MPHOSPH8, ARFGEF1, KDM5A, JUN, RBFOX1, ANKRD28, ANAPC2, EIF4A3,
DPY30, C1D, PYGO2, CAMK4, XRCC1, MINDY3, NDUFA13, PCGF2, PPP1CC, APTX, HOXB6, MRGBP, ZMYND8, CASP14, LACTB2, POGLUT2, NFE2L2, RFC2, CRTC2, CENPB, GEMIN5, TEAD2, SUGP1, JUND, EXO5,
RPS6KA3, PPP1R13B, HSPH1, SAFB2, NACC1, ECPAS, RAI1, ATOH8, SMC1B, DENND2D, CSE1L, ACD, CIAO2A, CDK1, MAPKBP1, OTX2, EEF1D, LOC102152013, ICE2, RNH1, H1-0, THYN1, RUVBL2, EN2, FOXP2,
NANS, RGS10, TTC5, BOP1, HDAC1, HDAC4, MRE11, NSD1, SPRTN, IL33, ELAC1, A0A8I3ML75, NCAPD3, FOXO3, PPARGC1B, NUB1, NLRP1, ZNF408, LUC7L2, TPRN, SHFL, GTF2E2, FOXM1, INTS5, SYCP2L,
IRF2BP1, EXOSC4, MSRB1, POU2F3, HEYL, UBLCP1, DTL, PRKCB, TOP3A, ZNF322, E2F1, SCAF8, WDR26, SCAI, ZNF485, KHSRP, SERPINB13, ATF2, PSMC3IP, RAG2, C19orf84, ATF1, ESRRA, NPAS3, NDC80,
POLN, STK11, VIRMA, ZHX1, PTOV1, UBE2V1, SAP30BP, PAF1, LMNA, ECSIT, SF1, HUWE1, WDR13, WAPL, NUF2, EPB41L2, GTF2A1, SRPK2, PCIF1, APLF, ZNF622, PTPN23, ID1, YOD1, PCGF1,
BRPF1, KLF1, CGRRF1, POLE4, SS18L1, PLEKHA7, TCF7L1, NAA38, DAPK3, CC2D1B, ZBTB10, VCP, PRKD2, ORC1, PRPF8, C1orf52, ALX1, CEP164, ELF2, SKP2, FBXO45, TCFL5, HOXC5, MCM3AP, GTF2H3,
PYCARD, ATAD2, BRCA1, CCND3, SIAH2, AKAP8, WDR43, POLR3A, CELF1, SYNE1, YY1, TET2, TFAP2C, NUFIP1, ZNF281, CMPK1, BRMS1, ELL2, ATM, ABHD16B, PRDM8, FOXK2, CENPO, TPX2, NR2E1,
ELK4, HEY1, SP110, TRIM41, FOXK1, CEBPB, TAB2, PCNA, TRIM65, H2AC1, RRP8, GCHFR, PPP1R10, DERA, KAT8, CLSPN, ZNF454, A0A8I3S6K2, GTF2B, FBXO11, PCID2, STAG2, PPP4R2, VEZF1, GMNN,
POLR1F, ZSCAN16, ARHGEF5, PRDM5, BCL11A, PSME2, BRWD1, GLO1, CERS4, RPL27, MBD3, NCOA6, MNAT1, VDR, HOMEZ, SAMSN1, CHD7, EXOSC2, PIP4K2B, COPS5, MOB1B, RTF1, ZNF517, RGS12, HEY2,
UBR4, IFT38, SETX, ADIRF, NCAPH2, TOPBP1, MDN1, CCAR2, FOSL1, NMNAT1, NAV2, ZNF609, CLASRP, CPSF6, ZNF45, SAP30, MCL1, DMAP1, WDR5B, DNAJB4, ERF, TRIP4, CCNG1, ENY2, ELP1,
PHF21A, SKAP2, LOC119876134, EPOP, MIER1, ATOH7, ABCF1, KMT2E, SH3RF3, ALKBH2, FAM222B, BAZ1B, IPO9, NUDT18, MAK, PRDM15, LOC478072, FBXO5, CCNB3, FAM76A, C1orf174, RFC3, TIMM50, SRSF9, YAP1,
EFCAB6, GEMIN7, ZEB1, USP24, CARD8, MPG, SF3B3, COMMD10, DNMT3B, E4F1, CREB3L2, CENPI, HOXD9, AKNA, ID4, CBX5, LOC611221, SMARCD3, SF3A2, CLOCK, METTL17, MTREX, NIPBL, MUTYH, SDCBP2,
NFIC, ZNF521, RAPGEF5, DHRS2, HOXC11, LOC119877539, KIF18B, RMP64, CHUK, TCF21, RAB3IP, DCLRE1A, TRIP12, MSH6, SRF, TOP1, PPP1CB, DDX55, SNAPC1, METTL14, SRCAP, ING2, NOVA1, FEM1A, PRR7,
CSRNP1, NTAQ1, PAX3, OGT, KHDC4, HOXA3, NUP85, DRG1, NEU3, SETDB2, DNAJC7, ORAI2, EGR1, CHD3, ZMYM3, GCFC2, AURKAIP1, UBR5, MEIS1, MYBL2, NCOR2, LIG1, RRAGC, PRRX1, HOXC10,
BPTF, LOC102155336, PIP5K1A, FGF1, NHLRC1, GABPB2, RBM27, TNRC6A, IPO11, CENPF, FOXC2, CCNL2, ZFP14, SMC3, SENP7, ZHX2, TICRR, CTCF, POLH

Genes annotated directly: is active in, IBA | located in, IEA (130):
RAD23B, RPS6KA6, TRMT10C, SPDYA, OAS1, SUGP2, MYCT1, ZBTB25, EID1, MINDY2, MINDY1, ITGB3BP, A0A8I3N4T6, PSME1, ZBTB6, PLAGL1, MORC4, GPATCH11, ZNF674, MTA1, NASP, A0A8I3Q402, HOXD4, HNRNPH1, ZC3H4,
SNRNP48, TRIM68, ZNF318, MNDA, ASH1L, ZBTB12, SRSF11, LOC491791, MGMT, TARDBP, HOXC4, MAML1, HOXA4, PPHLN1, CENPW, SPIN1, PPP4R3B, SHQ1, HNRNPDL, HNRNPD, MLLT11, ZBTB20, SART3, PRR13, MTA2,
DTX1, ZNF606, NICN1, HEXIM2, FAAP100, DTX3L, ANKRD12, WRN, MAML3, AKIP1, CHAMP1, NOLC1, ARID1B, LIN9, SAAL1, HNRNPH3, PRR14, TASOR2, CEP162, ZMIZ1, ARGLU1, DTX2, ESRP2, LOC477518, INIP,
SIRT1, A0A8I3PA33, TRIM56, ESRP1, YTHDC1, HNRNPAB, A0A8I3ND75, IBTK, SREK1, RPS6KA5, PPM1G, RPS6KB1, FAM124B, GRAP2, LOC102153214, PIR, A0A8I3NQX9, HNRNPF, HOXB4, RBM48, ARID1A, GCKR, SETBP1, CENPN, TRMT10B,
OARD1, RBM12, LOC612523, PIAS2, NPM2, A0A8I3NL89, NCOA5, CMIP, MACROD2, OAS2, ANKLE1, ZBTB14, TASOR, MAML2, SH3RF2, TRIM45, A0A8I3S4R9, TRIM22, A0A8I3Q0G1, NOC2L, A0A8I3N9U0, CHCHD1, PATZ1, RAD23A, PPP4R3A,
HNRNPH2, FANCI, OAS3, ZNF554, PROB1

Genes annotated directly: is active in, IBA (24):
A0A8I3PI22, A0A8I3PKW6, A0A8I3S0F2, BCL6B, DTX4, GRAP, GRSF1, HIC2, LOC100684414, LOC100856028, LOC119868446, LOC119870876, LOC484559, LOC491817, PCBP2, RBM12B, ZBTB32, ZBTB37, ZC3H6, ZKSCAN7, ZNF182, ZNF333, ZNF572, ZNF648

Genes annotated directly: is active in, IEA | located in, IEA (6):
- CDK7 (cyclin dependent kinase 7)
- MLXIPL (MLX interacting protein like)
- POLR2A (RNA polymerase II subunit A)
- RAD54B (RAD54 homolog B)
- TUT1 (terminal uridylyl transferase 1, U6 snRNA-specific)
- UBA2 (ubiquitin like modifier activating enzyme 2)

GO term: nucleoplasm
That part of the nuclear content other than the chromosomes or the nucleolus.
Identifier: GO:0005654
Parent terms: is a cellular anatomical structure; part of nuclear lumen
Child terms with annotated genes: histone deacetylase complex (70); nuclear pre-replicative complex (2); transcription elongation factor complex (49); nuclear body (572); DNA replication preinitiation complex (12); histone methyltransferase complex (61); nuclear DNA-directed RNA polymerase complex (75)
